Set: Hhh Syndrome
Species: Homo sapiens
Database: Harmonizome dataset DisGeNET Gene-Disease Associations
Link: https://www.disgenet.org/browser/0/1/0/C0268540
Set type: disease
Association: gene-disease associations curated from genetic association studies
Measurement: genetic association by data aggregation from genome-wide association and other genetic association studies

Genes (8):
AFP, ALDH18A1, CPS1, OAT, ORC1, SLC25A15, SLC25A2, SLC25A29
